Organism: Pseudomonas aeruginosa PAO1
Source: Gene Ontology annotations
Aspect: molecular function
Evidence codes: IEA electronic annotation

Genes annotated directly (1):
- hemK (methyl transferase): enables, IEA

GO term: peptide chain release factor N(5)-glutamine methyltransferase activity
Catalysis of the reaction: L-glutaminyl-[peptide chain release factor] + S-adenosyl-L-methionine = N(5)-methyl-L-glutaminyl-[peptide chain release factor] + S-adenosyl-L-homocysteine + H+.
Identifier: GO:0102559
Parent terms: is a protein-glutamine N-methyltransferase activity
